AP-2
Homo sapiens, Harmonizome dataset MotifMap Predicted Transcription Factor Targets

transcription factor AP-2 alpha (activating enhancer binding protein 2 alpha). The protein encoded by this gene is a transcription factor that binds the consensus sequence 5'-GCCNNNGGC-3'. The encoded protein functions as either a homodimer or as a heterodimer with similar family members. This protein activates the transcription of some genes while inhibiting the transcription of others. Defects in this gene are a cause of branchiooculofacial syndrome (BOFS). Three transcript variants encoding different isoforms have been found for this gene.[provided by RefSeq, Dec 2009] (NCBI Entrez Gene Database, 7020)

Set type: transcription factor
Association: target gene-transcription factor associations predicted using known transcription factor binding site motifs
Measurement: association by computational motif search

Genes (4):
- CHRM3 (cholinergic receptor muscarinic 3)
- IGF1R (insulin like growth factor 1 receptor)
- SNORA48 (small nucleolar RNA, H/ACA box 48)
- ZBTB18 (zinc finger and BTB domain containing 18)
